Regulator (lncRNA or gene): MXD1 (MAX dimerization protein 1)
Species: Homo sapiens
Database: LncTarD

Positively regulated targets (1):
- LNC-HZ01: Recurrent miscarriage, DNA methylation, cell proliferation(-); PMID 33647641
